Organism: Homo sapiens
Source: Probes & Drugs

Targets (6):
- HTT (huntingtin): biochemical pActivity 6.0
- CTDSP1 (CTD small phosphatase 1): biochemical pActivity 5.07
- DUSP3 (dual specificity phosphatase 3): biochemical pActivity 5.37
- RORC (RAR related orphan receptor C): biochemical pActivity 5.15
- PTPN5 (protein tyrosine phosphatase non-receptor type 5): biochemical pActivity 4.77
- PTPN11 (protein tyrosine phosphatase non-receptor type 11): biochemical pActivity 5.28

Compound: PD226371
